# regulation of defecation

Organism: Macaca mulatta
Source: Gene Ontology annotations
Aspect: biological process
Evidence codes: IEA electronic annotation

Any process that modulates the frequency, rate or extent of defecation.

Genes annotated directly (2):
- DRD2 (dopamine receptor D2): involved in, IEA
- GHSR (growth hormone secretagogue receptor): involved in, IEA

Identifier: GO:2000292
Parent terms: is a regulation of digestive system process; is a regulation of excretion
Regulates: regulates defecation
